ZNF721 (zinc finger protein 721)
Homo sapiens, ChEA3 tissue library, all tissues

Content: genes co-expressed with the factor in samples of this tissue

Co-expressed genes (300):
FOXN2, DNA2, DTL, ZNF286A, ETNK1, AEBP2, FERRY3, NUP155, ZNF146, ZNF85, HNRNPH1, SRP9, ZNF675, CXADR, CDC7, ZCCHC10, ZNF124, RPL17P40, FOXG1, SMARCAD1, SRSF10, ZNF714, RBAK, GPR22, RO60,
MORF4L1, ZNF644, CCDC138, YWHAZP4, PABPC5, ZNF121, R3HCC1L, TAF1B, SLC39A10, RP3-391O22.1, LIX1, ELOVL4, SMCO3, UBE2N, CTB-2L9.1, TMEM33, RP1-138B7.4, GPALPP1, ENAH, UFM1, EBAG9, AASS, SRSF12, RP11-1017G21.3, PAFAH1B2,
RP11-638L3.4, TASOR, PTBP2, RBM26, PREPL, TET1, ZNF93, ZNF518B, TMX1, MRPL42, SNRPE, NAA15, HACD3, RP11-162G10.1, AASDHPPT, SUV39H2, RIMKLB, PPAT, SUGT1, NAE1, RP11-390M11.1, ERCC6L2, SKA2, SLC30A7, ZNF382,
UTP15, COA1, MIR1915HG, L1TD1, MRPL50, ZNF525, ZNF479, ZNF286B, PFN2, FANCL, MMS22L, CBX5, LDHB, RP11-15H20.8, CENPQ, SINHCAF, CCNC, PRDX3, SOX11, PDS5B, ZNF195, KPNA2, TERF1, UFSP2, USP44,
DGKE, ZMYM1, EIF4E, UBE2V2, RASL11B, MAD2L1, AC011043.1, TSACC, LSM12, CBR4, NANOG, ZFP42, SKIL, SUMO1, PRDM14, SRSF3, ZNF770, ZNF253, CHEK1, HMGB3, VMA21, CRIPTO, DCUN1D4, DDX10, POU2F1,
METAP2, PSMA3, HNRNPH3, U2SURP, TRIM59, SRSF6, C18orf54, PPP6R3, ZNF281, SMC3, HNRNPDL, THUMPD1, POLR3G, AGPAT5, NUDT21, ZNF451, ZNF670, POGLUT1, FKBP3, VBP1, WNK3, IDH1, NXPH1, OMD, H2AZ1,
KIF24, ZNF549, CALM2, DCAF16, SMN1, SNRPN, ZNF649, CRIPTO3, MAPK1IP1L, MARCHF6, ORC3, RNGTT, RP11-490K7.4, PRPF40A, FAM86JP, PARPBP, BTF3L4, SUZ12P1, GEN1, ZNF568, ST6GALNAC3, FBXO22, ZFP1, PHLPP1, SKP1,
EIF1B, ZNF544, DCP2, HIBCH, DNMT3A, DTWD1, PIGC, ZNF761, ZNF738, MRFAP1L1, EXOC1, RIF1, ERGIC2, SLC35A5, E2F7, RCHY1, MMP16, SSB, PHAX, GINS1, ST8SIA1, SUMO2, AGK, HELLS, ZNF732,
CENPE, DDX5, TAF7, ANKRD10, DET1, NR6A1, HMGB1, KLHL28, CTD-2301A4.3, CSNK1A1, FNBP1L, LSM5, SLC22A25, MTF2, SP4, FGF13, TLK1, SECISBP2, ETFRF1, XRRA1, THAP5, PMS1, ARID2, CTC-359D24.3, CHD7,
MED21, DCAF13, ZNF426, RRP15, ZNF543, ZNF483, ZNF876P, OSGEPL1, RAD54B, PSMB5, CTSLP2, ARB2A, ZNF724, ATAD5, SLX4IP, ZNF91, SMN2, RP11-611O2.3, FAM76A, CCND2, THOC1, ZNF730, ZNF569, GOLGA4, BAG4,
TMEM41B, VTA1, ZBTB25, WDR36, HMGN3, MRS2, ELOVL6, PSMC6, NUDT15, CIBAR1, SET, PIAS2, NDUFAF4, CSNK2A1, JADE1, ABHD12B, ABCE1, HAUS6, NBEAP1, RBBP4, CDH8, USP33, ASPM, OMA1, COQ5,
LIN7C, TRMT61B, WRN, ZNF737, N4BP2L2, SLC25A16, ARF6, ANKRD18CP, N4BP2, DNAJA2, ZNF460, WSB1, ZNF529, TBL1XR1, ZNF814, HDAC2, NUP58, SMC2, MPHOSPH9, ARL17B, CCNG1, ZRANB2, TDP1, TMTC3, HNRNPC
